Organism: Rattus norvegicus
Source: Rat Genome Database disease ontology annotations
Evidence codes: ISO sequence orthology

Genes annotated directly (1):
- Tmc8 (transmembrane channel-like 8): ISO from ClinVar PMID:12426567 | susceptibility, ISO from OMIM

Disease: Epidermodysplasia Verruciformis 2
Identifier: DOID:9006415
Synonyms: EPIDERMODYSPLASIA VERRUCIFORMIS, SUSCEPTIBILITY TO, 2; EV2; TMC8-RELATED CONDITION
Parent terms: is a epidermodysplasia verruciformis
